Organism: Homo sapiens
Source: LncTarD

Positively regulated targets (1):
- NPM1c+: Acute myeloid leukemia, transcriptional regulation, tumorigenesis(+); PMID 33782403

Regulator (lncRNA or gene): HOXBLINC (HOXB associated long intergenic non-coding RNA)
